endonucleolytic cleavage to generate mature 5'-end of SSU-rRNA from (SSU-rRNA, 5.8S rRNA, LSU-rRNA)
Xenopus tropicalis, Gene Ontology annotations

Endonucleolytic cleavage between the 5'-External Transcribed Spacer (5'-ETS) and the 5' end of the SSU-rRNA of a tricistronic rRNA transcript that contains the Small Subunit (SSU) rRNA, the 5.8S rRNA, and the Large Subunit (LSU) rRNA in that order from 5' to 3' along the primary transcript, to produce the mature end of the SSU-rRNA.

Identifier: GO:0000472
Parent terms: is a endonucleolytic cleavage of tricistronic rRNA transcript (SSU-rRNA, 5.8S rRNA, LSU-rRNA); is a rRNA 5'-end processing; part of maturation of SSU-rRNA from tricistronic rRNA transcript (SSU-rRNA, 5.8S rRNA, LSU-rRNA)
Aspect: biological process
Evidence codes: IBA biological aspect of ancestor

Genes annotated directly: involved in, IBA (8):
abt1, LOC100488585, LOC101733645, LOC116406508, LOC116408633, LOC116408634, nop9, tbl3
